# leukotriene receptor activity

Organism: Mus musculus
Source: Gene Ontology annotations
Aspect: molecular function
Evidence codes: IDA direct assay; IEA electronic annotation; ISO sequence orthology

Combining with a leukotriene to initiate a change in cell activity. Leukotrienes are pharmacologically active substances with a set of three conjugated double bonds; some contain a peptide group based on cysteine.

Genes annotated directly (4):
- Cysltr1 (cysteinyl leukotriene receptor 1): enables, IDA PMID:11226226; IEA; ISO
- Cysltr2 (cysteinyl leukotriene receptor 2): enables, IEA
- Ltb4r1 (leukotriene B4 receptor 1): enables, IEA; ISO
- Ltb4r2 (leukotriene B4 receptor 2): enables, IEA

Identifier: GO:0004974
Parent terms: is a icosanoid receptor activity
Child terms with annotated genes: cysteinyl leukotriene receptor activity (2); leukotriene B4 receptor activity (2)
